GO term: folic acid:proton symporter activity
Species: Mus musculus
Database: Gene Ontology annotations
Description: Enables the transfer of a solute or solutes from one side of a membrane to the other according to the reaction: folic acid(out) + H+(out) = folic acid(in) + H+(in). The main folic acid symporter is the Proton-Coupled Folate Transporter (PCFT/SLC46A1), which has similar affinity for transport of reduced folates (5-methyl THF, 5-formyl THF) and folic acid.
Identifier: GO:0140211
Parent terms: is a folic acid transmembrane transporter activity; is a solute:proton symporter activity
Aspect: molecular function
Evidence codes: IDA direct assay; IEA electronic annotation; ISO sequence orthology

Genes annotated directly (1):
- Slc46a1 (solute carrier family 46, member 1): enables, IDA PMID:17962486; IDA (part of tetrahydrofolate biosynthetic process; occurs in plasma membrane; has target start location extracellular region; has target end location cytosol) PMID:17962486; IEA; ISO
